# OTX1 (orthodenticle homeobox 1)

Organism: Homo sapiens
Source: GTRD 20.06
Method: at least one ChIP-seq meta-cluster of the factor in the promoter, -1000 to +100 bp from the transcription start site

Bound genes (3):
- CETN3-AS1 (CETN3 antisense RNA 1)
- MLH3 (mutL homolog 3)
- TMEM248 (transmembrane protein 248)
